Organism: Caenorhabditis elegans
Source: Alliance of Genome Resources curated wild-type expression

Genes expressed here (3):
- egl-18 (Putative transcription factor egl-18): (Nematoda Life Stage, in situ reporter) PMID:11532911
- elt-6 (Transcription factor elt-6): (Nematoda Life Stage, in situ reporter) PMID:11532911
- ten-1 (EGF-like domain-containing protein;Teneurin-1;Tox-GHH domain-containing protein): (Nematoda Life Stage, in situ reporter) PMID:15936327

Structure: ABplpppaap
embryonic cell
Identifier: WBbt:0006723
Parent terms: is a embryonic cell
